Organism: Homo sapiens
Source: ChEA3 tissue library, pancreas
Content: genes co-expressed with the factor in samples of this tissue

Co-expressed genes (300):
EMSY, HELZ, LCOR, TRIM33, USF3, INO80D, PRR14L, TET2, PHC3, SOS1, RFX7, MED13, EP300, KMT2C, HIVEP1, ALMS1, ATXN7, KAT6A, QSER1, SETD2, ANKRD17, NPAT, YLPM1, DENND4A, PDS5B,
SUPT20H, PHF21A, RP11-274B21.1, PRDM2, INVS, ZNF782, USP24, HNRNPRP1, MLLT10, WNK1, R3HDM1, DDX18P1, POU2F1, BRWD3, AGO2, ZMYM4, TAOK1, KLF12, TPM3P1, MAPK6P3, GAB1, MBD5, CLASP1, NIPBL, SENP1,
SH3BP5, ASH1L, SMG1, GATAD2B, SSH2, REV3L, MTRNR2L8, RBM26, OCLM, AAK1, RAPGEF6, MTND4P14, CNOT4, MAML3, MARF1, NLK, ZNF462, RPS29P24, CBLL1, XRN1, NF1, PROSER1, UBXN2B, BACH2, FAM117B,
CBX5, NFAT5, UBN2, SIN3A, TAS2R15P, RLIMP1, NHLRC2, BRD7P4, CTD-2560C21.1, RBM33, PHF3, ATXN2, KIAA0753, ZNF644, EIF4G3, CPNE8, SLC24A1, SOX5, MTND5P26, TPP2, RPL12P20, DDI2, RNF169, HMGB3P7, RP11-713H12.2,
RP11-927P21.6, TIGIT, HADHAP1, PBOV1, NCOA6, NUP214, RP11-82O19.2, DDX3P1, PCM1, TCF12, USP25, NPM1P30, MFSD1P1, USP45, MTND1P11, HSPD1P11, RICTOR, RP11-677N16.1, RFKP1, BMP2K, ZC3H12B, TENM1, RP11-927P21.12, VPS13A, RNF111,
ATAD2B, OLA1P1, ZNF407, PIGCP1, CPLANE1, PRKD3, SCAF4, RP11-759A9.2, JMJD1C, RC3H1, TJP1, OMG, AC008074.1, SENP6, TNIK, NSD1, LATS1, DICER1, ZMYM2, MTND5P2, MTND5P14, SUMO2P14, KDM3B, FKBP1AP2, MTND2P2,
RP11-382B18.5, MED13L, TLK2, KMT2A, ERC1, BRAF, SLC2A3P1, MTND4LP16, MRTFB, EYA3, RP11-573M3.3, AMMECR1LP1, CDK12, USP34, RP11-571F15.2, KANSL1, FIGN, RP11-332O19.2, NCOA1, NUTM2HP, MASP2, LRCH3, RALGAPA1P1, AC007256.5, ABI2,
RP11-834C11.7, SEC24B, ZNF586, RP5-926E3.1, COX6CP13, JARID2, CEP68, UTRN, PSMD8P1, EIF4ENIF1, CABS1, CTD-2325K12.1, ELK4, UHRF2P1, MTCYBP3, RP11-317B17.4, USP15, MMP16, ZNF571, AC069063.2, CREBBP, MTCYBP32, USP3, RP11-393I2.2, ZC3H6,
RP11-427P5.3, MTATP6P11, SMARCC1, RIC1, MTCO1P11, PIAS1, HNRNPA1P29, EBLN2, WDFY3, CXCR6, PLAGL2, MYO9A, KIAA1549, NSD3, ZNF507, CALM2P2, ATF7IP, ZNF608, RP11-271K11.5, AC093642.5, GPATCH2L, MAP2K4, SMG1P1, PBRM1, ZNF606,
CEP192, RPS3P2, MTCO3P2, KCTD9P5, ZNF134, RAB2B, SLC10A5, RP11-359I18.1, MBTD1, NUP50, RP11-814E24.3, RP1-232L22__A.1, RBM12B, RPL7P39, NCBP3, CRLF3, TAS2R63P, CTD-2339M3.1, PLGLB1, SPEN, TAC4, SAP130, PTP4A1P7, GDAP2, RP11-334A14.2,
GPR75, HIPK2, TAF1, MTRNR2L12, RP11-289A15.1, AP000662.9, RBM14-RBM4, AC006133.3, KCNJ13, SEC61A2, RP11-182I10.1, UBAP2, RP11-328C8.2, TTC21B, NHSL1, NPIPB6, GIT2, TAB3, CARMIL1, ATP5MFP6, HNRNPA1P15, RP11-548H18.2, PIK3C2A, ERCC6L2, PCLO,
PTH2R, GPR18, RP11-526D8.11, MTRNR2L1, TM6SF1, HNRNPA1P14, CTA-298G8.2, TCF20, GPR135, ETV6, HNRNPA1P68, RP11-1113L8.6, RLF, GCSAM, DNAJC19P5, ZKSCAN8, LIN54, RP1-37M3.8, ARFGEF1, MORF4L1P1, HSPA8P19, L3MBTL3, REPS1, RUNX1T1, VEZF1

Transcription factor: ARID2 (AT-rich interaction domain 2)
